# abnormal oxidative stress response

Organism: Drosophila melanogaster
Source: FlyBase phenotype annotations (phenotypic class, or the anatomical structure affected)
Aspect: phenotypic class

Phenotype that is any abnormality in response to oxidative stress (GO:0006979). 'response to oxidative stress' is defined as: 'Any process that results in a change in state or activity of a cell or an organism (in terms of movement, secretion, enzyme production, gene expression, etc.) as a result of oxidative stress, a state often resulting from exposure to high levels of reactive oxygen species, e.g. superoxide anions, hydrogen peroxide (H2O2), and hydroxyl radicals.'

Genes whose perturbation gives this phenotype (90):
- AdoR (Adenosine receptor): AdoR<1> PMID:27374982
- Akh (Adipokinetic hormone): Akh<A> (adult stage) PMID:26275422; Akh<AP> (adult stage) PMID:26275422
- AkhR (Adipokinetic hormone receptor): AkhR<1> (adult stage) PMID:26275422
- Aldh (Aldehyde dehydrogenase): Aldh<17> PMID:21296060; Aldh<24> PMID:21296060
- alph (alphabet): alph<S-331> PMID:19064708; alph<XS-88> PMID:19064708
- Atg1 (Autophagy-related 1): Atg1<Δ3D> (third instar larval stage) PMID:19540338
- beat-IV (beaten path IV): beat-IV<MB04480> PMID:22715409
- ben (bendless): ben<1> PMID:24162658
- bwa (brain washing): bwa<e02081> PMID:20112046
- Cdk5alpha (Cdk5 activator-like protein): Cdk5α<+t5.5> (adult stage) PMID:29469033
- CG13579 (uncharacterized protein): CG13579<MB05513> PMID:22715409
- CG17807 (uncharacterized protein): Alkbh8<1-IC> (adult stage) PMID:39495910
- CG43980 (uncharacterized protein): CG43980<MB08381> PMID:22715409
- Cln3 (Cln3): Cln3<ΔMB1> (recessive) PMID:21372148
- Cndp2 (Cytosolic non-specific dipeptidase 2): Cndp2<LL07964> (adult stage) PMID:32522930; Cndp2<Δ35bp> (adult stage) PMID:32522930
- CYLD (Cylindromatosis): CYLD<mr4> (recessive) PMID:17765686
- Daxx (Daxx-like protein): Daxx<1> PMID:23593018; Daxx<2> PMID:23593018
- dj-1beta (dj-1beta): dj-1β<ex54> (adult stage) PMID:23593018; dj-1β<ex54> (larval stage) PMID:23593018
- Dredd (Death related ced-3/Nedd2-like caspase): Dredd<B118> PMID:23781070
- Eip63F-1 (Ecdysone-induced protein 63F 1): Eip63F-1<MB04523> PMID:22715409
- Ets21C (Ets at 21C): Ets21C<Δ10> (adult stage) PMID:31167145
- Fatp1 (Fatty acid transport protein 1): Fatp1<k10307> (dominant) PMID:22809097
- form3 (formin 3): form3<MB02055> PMID:22715409
- Galt (Galactose-1-phosphate uridylyltransferase): Galt<C2> PMID:22773758; Galt<Δ1AP2> PMID:22773758; Galt<C2> (chemical conditional) PMID:22773758; 1 more
- Gba1b (Glucocerebrosidase 1b): Gba1b<KO> (adult stage) PMID:27852774
- Gpdh1 (Glycerol-3-phosphate dehydrogenase 1): Gpdh1<EY01534> PMID:20668515
- Gr63a (Gustatory receptor 63a): Gr63a<1> (adult stage, female, recessive) PMID:20422037
- Gtpx (Glutathione peroxidase homolog with thioredoxin peroxidase activity): Gtpx<lacZ> PMID:12715897
- HDAC1 (Histone deacetylase 1): HDAC1<04556> (adult stage) PMID:26399365
- HP1b (Heterochromatin Protein 1b): HP1b<86> (adult stage, female) PMID:30346969; HP1b<16> (adult stage, female) PMID:30346969
- inaE (inactivation no afterpotential E): inaE<KG08585> PMID:24889782; inaE<EP1101> PMID:24889782
- iPLA2-VIA (calcium-independent phospholipase A2 VIA): iPLA2-VIA<EY05103> (progressive) PMID:26001724
- Keap1 (Keap1): Keap1<EY02632> (adult stage) PMID:36781022; Keap1<EY5> (dominant, male limited) PMID:18194654; Keap1<EY1> (dominant, male limited) PMID:18194654
- key (kenny): key<1> PMID:23781070
- Lar (Leukocyte-antigen-related-like): Lar<MB03324> PMID:22715409
- Lgr4 (Leucine-rich repeat-containing G protein-coupled receptor 4): Lgr4<MB01485> PMID:22715409
- Lnk (Lnk): Lnk<d07478> PMID:20417156; Lnk<Del29> PMID:20333234
- luna (luna): luna<MB05472> PMID:22715409
- mal (maroon-like): mal<unspecified> PMID:24614193
- MAPk-Ak2 (MAP kinase activated protein-kinase-2): MAPk-Ak2<5B> PMID:25204651
- mat (materazzi): mat<SK1> PMID:32075729
- mei-41 (meiotic 41): mei-41<2> PMID:24614193
- mei-9 (meiotic 9): mei-9<A2> PMID:24614193
- mGluR (metabotropic Glutamate Receptor): mGluR<112b> PMID:39943697
- Mrp4 (Multidrug resistance protein 4): Mrp4<M1> PMID:25474322; Mrp4<M2> PMID:25474322
- mtd (mustard): mtd<f06038> PMID:23781070; mtd<EY04695> PMID:23781070
- mth (methuselah): mth<1> PMID:24819147
- mus201 (mutagen-sensitive 201): mus201<D1> PMID:24614193
- mus207 (mutagen-sensitive 207): mus207<A1> PMID:24614193
- Nazo (nazo): Nazo<KO> (adult stage) PMID:38335241
- NetA (Netrin-A): NetA<MB00571> PMID:22715409
- Nf1 (Neurofibromin 1): Nf1<P2> (heat sensitive) PMID:17369827; Nf1<P1> (heat sensitive) PMID:17369827; Nf1<hs.PT> (heat sensitive) PMID:17369827
- Nrg (Neuroglian): Nrg<849> (adult stage) PMID:34276554
- Ogg1 (8-oxoguanine DNA glycosylase): Ogg1<f08013> PMID:26119662; Ogg1<f01384> PMID:26119662
- p120ctn (p120 catenin): p120ctn<308> PMID:24349561
- p38a (p38a MAP kinase): p38a<1> PMID:21737674; p38a<1> PMID:22014527
- p38b (p38b MAP kinase): p38b<unspecified> PMID:25204651; p38b<Δ45> PMID:22014527
- p38c (p38c MAP kinase): p38c<7B1> PMID:25254641
- park (parkin): park<25> (recessive) PMID:26251041; park<25> PMID:20483372; park<25> PMID:21383066
- PCNA (Proliferating cell nuclear antigen): PCNA<B1> PMID:24614193
- Pde8 (Phosphodiesterase 8): Pde8<del> PMID:23509299
- Pink1 (PTEN-induced putative kinase 1): Pink1<B9> (adult stage, chemical conditional) PMID:26631731
- PKD (Protein Kinase D): PKD<26> (adult stage) PMID:31142547
- pn (prune): pn<1> (adult stage) PMID:30881291; pn<Δ> (adult stage) PMID:30881291
- Prx2 (Peroxiredoxin 2): Prx2<KG05372> PMID:21316590
- Prx4 (Peroxiredoxin 4): Prx4<f01922> (recessive) PMID:23271054
- puc (puckered): puc<E69> (adult stage, dominant) PMID:19540338; puc<E69> (dominant) PMID:25474322
- Rbfox1 (RNA-binding Fox protein 1): Rbfox1<MB03305> PMID:22715409
- Ric (Ras-related protein interacting with calmodulin): Ric<2> PMID:21737674; Ric<1> PMID:21737674
- Rpi (Ribose-5-phosphate isomerase): Rpi<EP2456> PMID:22040003
- Sce (Sex combs extra): Sce<c244> PMID:31113955
- Sdhaf3 (Succinate dehydrogenase assembly factor 3): Sdhaf3<null> PMID:24954417
- SdhB (Succinate dehydrogenase, subunit B (iron-sulfur)): SdhB<EY12081> PMID:24954417
- side (sidestep): side<MB07679> PMID:22715409
- Sirup (Starvation-upregulated protein): Sirup<unspecified> PMID:24954416
- slo (slowpoke): slo<1> (adult stage) PMID:31438578
- Sod1 (Superoxide dismutase 1): Sod1<n1> (chemical conditional) PMID:23879808; Sod1<n1> PMID:23879808; Sod1<n1> PMID:24614193
- Sod3 (Superoxide dismutase 3): Sod3<G3462> PMID:21635891; Sod3<KG06029> PMID:25339624
- spir (spire): spir<MB05102> PMID:22715409
- teq (Tequila): teq<f01792> (adult stage, male, chemical conditional) PMID:26265729
- Tm1 (Tropomyosin 1): Tm1<EY12089> PMID:20668515
- Tmem214 (Transmembrane protein 214): Tmem214<BG02672> PMID:20668515; Tmem214<f07745> PMID:20668515
- Toll-9 (Toll-9): Toll-9<KO> (adult stage) PMID:36718365
- Tpi (Triose phosphate isomerase): Tpi<sgk-1> PMID:23318931
- Trap1 (Trap1): Trap1<4> PMID:23328674; Trap1<Δ4> (male limited) PMID:25265088; Trap1<D6> (adult stage, chemical conditional) PMID:26631731; 1 more
- Trx2 (Thioredoxin 2): Trx2<+tSa> PMID:17567437
- Tspo (Translocator protein): Tspo<EY00814> (male limited) PMID:24977274
- UGP (UDP-glucose pyrophosphorylase): Ugp<EY13829> PMID:20668515
- Urm1 (Ubiquitin-related modifier 1): Urm1<n123> PMID:26715182
- w (white): w<1118> (adult stage) PMID:29354028

Identifier: FBcv:0000725
Synonyms: oxidative stress response defective
Parent terms: is a abnormal stress response
